Organism: Mus musculus
Source: CellMarker 2.0
Tissue: Hypothalamus
Condition: normal

Marker genes (1):
- Gad1 (glutamate decarboxylase 1): experiment (PMID 33685491)

Cell type: Inhibitory neuron, Hypothalamus
Cell Ontology: CL:0008029
Papers: Giotto: a toolbox for integrative analysis and visualization of spatial expression data. Genome biology 2021 (PMID 33685491)
